Sus cells(sustentacular cell), Epithelium
Homo sapiens, singleCellBase

Papers: Non-neuronal expression of SARS-CoV-2 entry genes in the olfactory system suggests mechanisms underlying COVID-19-associated anosmia
Tissue: Epithelium

Markers, PMID 32937591 (2):
CYP2A13, CYP2J2
